# M2 macrophage, Breast

Organism: Mus musculus
Source: CellMarker 2.0
Tissue: Breast
Condition: normal

Marker genes (6):
- Arg1 (arginase, liver): experiment (PMID 32483412)
- Chil3 (chitinase-like 3): experiment (PMID 32483412)
- MGL1: experiment (PMID 32483412)
- Mrc1 (mannose receptor, C type 1): reported as CD206; experiment (PMID 32483412)
- Mrc2 (mannose receptor, C type 2): experiment (PMID 32483412)
- TGFβ: experiment (PMID 32483412)

Cell Ontology: CL:0000890
Papers: A S100A14-CCL2/CXCL5 signaling axis drives breast cancer metastasis. Theranostics 2020 (PMID 32483412)
